Organism: Rattus norvegicus
Source: Gene Ontology annotations
Aspect: cellular component
Evidence codes: IDA direct assay; IEA electronic annotation; ISO sequence orthology

Genes annotated directly (3):
- Clic5 (CLIC family member 5): located in, IDA PMID:17021174
- Myo1c (myosin 1C): located in, IDA PMID:12486594; IEA
- Ripor2 (RHO family interacting cell polarization regulator 2): located in, IEA

Genes annotated directly: located in, IEA; ISO (4):
- Lhfpl5 (LHFPL tetraspan subfamily member 5)
- Trpa1 (transient receptor potential cation channel, subfamily A, member 1)
- Myo15a (myosin XVA)
- Clrn2 (clarin 2)

Genes annotated directly: located in, ISO (10):
Eps8l2, Whrn, Espn, Ptprq, Nherf2, Ido1, Pcdh15, Dock4, Ush2a, Eps8

Further genes annotated to more specific terms (66):
Grxcr2 Pkhd1l1 Loxhd1 Fscn2 Ush1c Kncn Myo3a Coro1a Grxcr1 Strc Ift20 Cdh23 Espnl Fchsd2 Slc4a7 Mpp1 Ceacam16 Adcy6 Nherf1 Adgrv1 Ift88 Minar2 Elmod3 Twf2 Piezo2
Morn4 Ocm Ankrd24 Stx4 Anks4b Myo7a Myo3b Prom1 Atp8b1 Clrn1 Cdc14a Rdx Diaph3 Bbs2 Rhoc Dcdc2a Rac1 Tprn Triobp Pls1 Tiam1 Piezo1 Calb2 Myo7b Homer2
Rsph9 Cib2 Zswim6 Pjvk Pafah1b1 Vezt Mkks Tspear Calb1 Pdzd7 Pvalb Tmc2 Pls3 Osbpl2 Cacna1b Tmc1

GO term: stereocilium bundle
A bundle of cross-linked stereocilia, arranged around a kinocilium on the apical surface of a sensory hair cell (e.g. a neuromast, auditory or vestibular hair cell). Stereocilium bundles act as mechanosensory organelles by responding to fluid motion or fluid pressure changes.
Identifier: GO:0032421
Synonyms: stereocilia bundle
Parent terms: is a cluster of actin-based cell projections
Child terms with annotated genes: stereocilia coupling link (10); stereocilium (70); kinocilium (13)
